Disease: D-glyceric aciduria
Species: Mus musculus
Database: Alliance of Genome Resources disease annotations
Description: An inherited metabolic disorder characterized by impaired serine and fructose metabolism resulting in elevated excretion of D-glyceric acid that has material basis in homozygous or compound heterozygous mutation in the GLYCTK gene on chromosome 3p21.2.
Identifier: DOID:0111626
Synonyms: deficiency of glycerate kinase; D-glycerate kinase deficiency; D-Glyceric Acidemia; D-Glycericacidemia; glycerate kinase deficiency; GLYCTK-RELATED CONDITION
Parent terms: is a autosomal recessive disease; is a carbohydrate metabolic disorder
Evidence codes: IEA electronic annotation

Associated genes (1):
- Glyctk (glycerate kinase): implicated via orthology, IEA based on GLYCTK (Hsa)
